Organism: Homo sapiens
Source: Enrichr library ARCHS4 IDG Coexp
Set type: genes whose expression correlates most with the named gene across public RNA-seq samples
Resource: http://amp.pharm.mssm.edu/archs4

Genes (299):
ABCA9 ABCC3 AC026248.1 AC079776.4 AC092933.4 AC112229.1 ACTN4 ADGRF4 AGO4 AGRN AMHR2 AMIGO2 ANXA4 ANXA8 ANXA8L1 ARFGAP1 ARK2N ARRDC2 ARSI ASGR2 ATF7 ATP2C2 B4GALNT3 BCAR1 BOP1
BTNL2 C11orf96 C19orf84 C1orf116 C1QBPP2 C20orf202 C3 C6orf118 C7 CAPN1 CAPN12 CAPN2 CAPNS1 CAPSL CARD10 CDH3 CDX4 CENPB CERS2 CFAP45 CFAP57 CH17-270A2.2 CHSY3 CITED4 CLCNKA
CLDN1 CLEC18A CLEC18B CLPTM1 CLUH CNTLN COX6A1P3 CPSF1 CREBL2 CTB-167G5.7 CTNND1 CXXC1P1 CYFIP1 CYP2G1P CYP4F35P DCBLD1 DCDC2 DELE1 DENND2B DIPK1C DLX4 DSP DYNC1I2P1 ECHDC2 EDC3
EGFLAM EIF5A EPHA2 EPPK1 ERBB3 ESRP2 EXOC7 EXT1 F11R FABP9 FAM171A1 FAM53A FCF1P2 FCN3 FGFR2 FGFR3 FGFR4 FURIN FZR1 GGT1 GJB1 GJB2 GJB6 GLI4 GLUD1
GNS GPR157 GPRIN2 HNF1B HR IDUA IL12A INF2 INHA INKA1 INTS1 IRF6 ISCA2P1 ISYNA1 ITGA3 ITGB4 ITIH2 ITIH5 JAG2 JCAD JPT2 JUP KAT2A KIF12 KIFC2
KIFC3 KLF14 KRT14 KRT16P6 KRT18P29 KRT23 KRT3 KRT7 KRT85 KRT8P13 LAD1 LAMA5 LAMB2 LAMC1 LIMS2 LINC02881 LRRC14 LRRN1 LSR METTL1 MINK1 MLF1 MMD2 MOGS MROH1
MROH6 MST1R MTCL1 MTND4P11 MTND6P22 MVB12A MYO1B NAGLU NCKIPSD NCSTN NECTIN1 NEMP2 NHSL3 NID1 NPAS2 NRBP2 NTF4 NUP133 ONECUT1 OPLAH OR2I1 OSR2 PABPC1L PAOX PCDH1
PCDHGB5 PDK3 PERP PFN4 PGAM1P2 PITPNM3 PITRM1 PKM PLAGL1 PLBD2 PLD2 PLEC PLEKHG7 PLXNB2 PMEPA1 POLR2MP1 POLRMTP1 PPP1R16A PRRG4 PRSS22 PRSS53 PSMD3 PTBP1 PTPRF PTPRU
RAB34 RAET1G RAI2 RANGAP1 RARG RECQL4 RHOD RIPK4 RNF112 RP1-130H16.18 RP11-1378G18.1 RP11-154D3.1 RP11-22C11.1 RP11-30L15.4 RP11-356C4.6 RP11-365H23.1 RP11-392E22.5 RP11-392E22.9 RP11-692M12.5 RP11-752G15.4 RP11-831H9.11 RP11-84O12.2 RP3-382I10.7 RP5-1052I5.2 RP5-1106E3.1
RPL19P18 RPL7L1P3 RPS6KA4 RPSAP1 RXRB SACK1G SACK1H SCRIB SDC1 SDC4 SEMA4B SEMA4G SERINC2 SERPINA5 SFN SGCG SH3BP4 SH3GL1 SLC12A2 SLC12A7 SLC17A4 SLC26A1 SLC37A4 SLC38A10 SLC4A2
SLC4A4 SLC52A2 SLC6A19 SMYD2 SNX12 SNX31 SOS1 SPINT1 SPOP SSX5 ST6GALNAC4P1 STARD3 STK33P1 STON1 SUCLG2P2 TACSTD2 TBC1D4 TBK1 THSD1 TINAGL1 TJP2 TLE2 TM4SF18 TMEM250 TMEM26
TNFRSF12A TNFRSF21 TOE1 TRIM16 TRIM28 TRIM29 TRPV4 TSPAN15 TTLL12 TUBB4B TUBBP2 UBA1 UBL4A UNC5CL USP40 UTP14A VTN WASHC2FP ZBTB45P2 ZDHHC8 ZFTRAF1 ZNF222 ZNF623 ZSCAN32

Gene list: NPBWR1 IDG GPCR ARCHS4 coexpression
